Organism: Dictyostelium discoideum
Source: Gene Ontology annotations
Aspect: molecular function
Evidence codes: IBA biological aspect of ancestor; IEA electronic annotation; ISS sequence or structural similarity

Genes annotated directly (4):
- DDB_G0269332 (cation diffusion facilitator family protein): enables, IEA; IBA
- DDB_G0282067 (cation diffusion facilitator family protein): enables, ISS; IBA
- DDB_G0283629 (cation diffusion facilitator family protein): enables, ISS; IBA
- DDB_G0291141 (cation diffusion facilitator family protein): enables, IEA; IBA

Genes annotated directly: enables, IBA (7):
- DDB_G0273809
- DDB_G0271672
- DDB_G0273091
- zntB
- DDB_G0281921
- zntC
- zntD

GO term: zinc ion transmembrane transporter activity
Enables the transfer of zinc (Zn) ions from one side of a membrane to the other.
Identifier: GO:0005385
Parent terms: is a transition metal ion transmembrane transporter activity
